Gene set: inner ear receptor cell development (GO:0060119)
Species: Danio rerio
Database: FishEnrichr library GO Biological Process GeneRIF Predicted zscore
Set type: genes predicted for the term from their co-expression with genes already linked to it

Genes (72):
plxnb2a.1, boc, klf6a, hmcn2, prdm5, id1, sulf1, cxadr, crabp2a, fermt2, wnt5b, dld, pbx4, fgfr2, sdc2, plod1a, fbn3, hey1, col18a1a, sox21a, creb3l2, amotl2a, fbln1, ajuba, gpc4,
fgfr1a, smo, frem1b, and1, col4a5, quob, itga8, cdon, mmp11a, dvl2, thbs4b, vap, mmp15b, yap1, col1a1b, col12a1b, lamb1a, sox5, col12a1a, vangl2, pard6gb, kremen1, vclb, wwtr1, hes1,
col2a1b, ephb4b, sox11a, myo1b, dla, met, fras1, notch3, and2, pdgfra, disp1, cemip2, gli2a, col1a1a, gli2b, septin9a, col4a6, wls, hspg2, fzd2, adgra2, igf2bp1
